microRNA set: cation transmembrane transporter activity
Species: Homo sapiens
Database: miEAA, miRPathDB GO Molecular function mature

microRNAs (5):
hsa-miR-4791, hsa-miR-3201, hsa-miR-4710, hsa-miR-8088, hsa-miR-451a
